Organism: Homo sapiens
Source: Harmonizome dataset GO Biological Process Annotations 2015
Set type: biological process

Genes (97):
- ABCA1 (ATP binding cassette subfamily A member 1)
- ABCA12 (ATP binding cassette subfamily A member 12)
- ABCA2 (ATP binding cassette subfamily A member 2)
- ABCG1 (ATP binding cassette subfamily G member 1)
- ABCG5 (ATP binding cassette subfamily G member 5)
- ABCG8 (ATP binding cassette subfamily G member 8)
- ACACA (acetyl-CoA carboxylase alpha)
- ACSM1 (acyl-CoA synthetase medium chain family member 1)
- ACSM2A (acyl-CoA synthetase medium chain family member 2A)
- ACSM3 (acyl-CoA synthetase medium chain family member 3)
- ADRB1 (adrenoceptor beta 1)
- AKR1C1 (aldo-keto reductase family 1 member C1)
- ANGPTL3 (angiopoietin like 3)
- ANGPTL4 (angiopoietin like 4)
- ANGPTL8 (angiopoietin like 8)
- APOA1 (apolipoprotein A1)
- APOA2 (apolipoprotein A2)
- APOA5 (apolipoprotein A5)
- APOB (apolipoprotein B)
- APOC2 (apolipoprotein C2)
- APOC3 (apolipoprotein C3)
- APOC4 (apolipoprotein C4)
- APOE (apolipoprotein E)
- APOM (apolipoprotein M)
- ASGR2 (asialoglycoprotein receptor 2)
- C1QTNF3 (C1q and TNF related 3)
- CAV1 (caveolin 1)
- CAV3 (caveolin 3)
- CD24 (CD24 molecule)
- CEBPA (CCAAT enhancer binding protein alpha)
- CERT1 (ceramide transporter 1)
- CETP (cholesteryl ester transfer protein)
- CYP7A1 (cytochrome P450 family 7 subfamily A member 1)
- DGAT1 (diacylglycerol O-acyltransferase 1)
- DGAT2 (diacylglycerol O-acyltransferase 2)
- DISP3 (dispatched RND transporter family member 3)
- EHD1 (EH domain containing 1)
- EPHX2 (epoxide hydrolase 2)
- FABP3 (fatty acid binding protein 3)
- FABP4 (fatty acid binding protein 4)
- FBXW7 (F-box and WD repeat domain containing 7)
- FITM2 (fat storage inducing transmembrane protein 2)
- G6PC1 (glucose-6-phosphatase catalytic subunit 1)
- GCK (glucokinase)
- GCKR (glucokinase regulator)
- GIP (gastric inhibitory polypeptide)
- GOT1 (glutamic-oxaloacetic transaminase 1)
- GPAM (glycerol-3-phosphate acyltransferase, mitochondrial)
- GPIHBP1 (glycosylphosphatidylinositol anchored high density lipoprotein binding protein 1)
- HNF4A (hepatocyte nuclear factor 4 alpha)
- HPN (hepsin)
- INS (insulin)
- IRS2 (insulin receptor substrate 2)
- LAMTOR1 (late endosomal/lysosomal adaptor, MAPK and MTOR activator 1)
- LCAT (lecithin-cholesterol acyltransferase)
- LDLR (low density lipoprotein receptor)
- LDLRAP1 (low density lipoprotein receptor adaptor protein 1)
- LIPC (lipase C, hepatic type)
- LIPG (lipase G, endothelial type)
- LPL (lipoprotein lipase)
- LRP5 (LDL receptor related protein 5)
- LYST (lysosomal trafficking regulator)
- MALL (mal, T cell differentiation protein like)
- MIA2 (MIA SH3 domain ER export factor 2)
- MLXIPL (MLX interacting protein like)
- MYLIP (myosin regulatory light chain interacting protein)
- NCOR1 (nuclear receptor corepressor 1)
- NPC1 (NPC intracellular cholesterol transporter 1)
- NPC1L1 (NPC1 like intracellular cholesterol transporter 1)
- NPC2 (NPC intracellular cholesterol transporter 2)
- NR1D2 (nuclear receptor subfamily 1 group D member 2)
- NR1H2 (nuclear receptor subfamily 1 group H member 2)
- NR1H3 (nuclear receptor subfamily 1 group H member 3)
- NR5A2 (nuclear receptor subfamily 5 group A member 2)
- NUS1 (NUS1 dehydrodolichyl diphosphate synthase subunit)
- ORMDL3 (ORMDL sphingolipid biosynthesis regulator 3)
- PCSK9 (proprotein convertase subtilisin/kexin type 9)
- PEX2 (peroxisomal biogenesis factor 2)
- PKP2 (plakophilin 2)
- PLA2G10 (phospholipase A2 group X)
- PLA2G12B (phospholipase A2 group XIIB)
- PLSCR3 (phospholipid scramblase 3)
- POLD1 (DNA polymerase delta 1, catalytic subunit)
- PPARG (peroxisome proliferator activated receptor gamma)
- PRKAA1 (protein kinase AMP-activated catalytic subunit alpha 1)
- PRKAA2 (protein kinase AMP-activated catalytic subunit alpha 2)
- RORA (RAR related orphan receptor A)
- SCARB1 (scavenger receptor class B member 1)
- SESN2 (sestrin 2)
- SIRT1 (sirtuin 1)
- SLC25A27 (solute carrier family 25 member 27)
- SOAT1 (sterol O-acyltransferase 1)
- SOAT2 (sterol O-acyltransferase 2)
- TMEM97 (transmembrane protein 97)
- USF1 (upstream transcription factor 1)
- USF2 (upstream transcription factor 2, c-fos interacting)
- XBP1 (X-box binding protein 1)

Set: lipid homeostasis
Any process involved in the maintenance of an internal steady state of lipid within an organism or cell. (Gene Ontology, GO_0055088)
Link: http://amigo.geneontology.org/amigo/term/GO:0055088
